microRNA set: Trappc9
Species: Mus musculus
Database: miEAA, miRTarBase mature

microRNAs (6):
- mmu-miR-3084-3p
- mmu-miR-1247-5p
- mmu-miR-3110-5p
- mmu-miR-362-3p
- mmu-miR-329-3p
- mmu-miR-331-3p
